Organism: Canis lupus familiaris
Source: Gene Ontology annotations
Aspect: biological process
Evidence codes: IEA electronic annotation

Genes annotated directly (1):
- RAB29 (RAB29, member RAS oncogene family): involved in, IEA

Further genes annotated to more specific terms (3):
- KATNIP (katanin interacting protein)
- RAB10 (RAB10, member RAS oncogene family)
- ZMYND10 (zinc finger MYND-type containing 10)

GO term: regulation of motile cilium assembly
Any process that modulates the frequency, rate or extent of motile cilium assembly.
Identifier: GO:1905503
Parent terms: is a regulation of cilium assembly
Regulates: regulates motile cilium assembly
Child terms with annotated genes: negative regulation of motile cilium assembly (2); positive regulation of motile cilium assembly (1)
